NVP-BGT226
Homo sapiens, Probes & Drugs

Targets (15):
- CLK1 (CDC like kinase 1): biochemical pActivity 6.61
- CSNK2A2 (casein kinase 2 alpha 2): biochemical pActivity 5.07
- DYRK1A (dual specificity tyrosine phosphorylation regulated kinase 1A): biochemical pActivity 6.04
- FECH (ferrochelatase): biochemical pActivity 5.51
- GSK3A (glycogen synthase kinase 3 alpha): biochemical pActivity 5.47
- MELK (maternal embryonic leucine zipper kinase): biochemical pActivity 5.39
- MTOR (mechanistic target of rapamycin kinase): inhibitor; biochemical pActivity 8.7; drug target
- MYLK3 (myosin light chain kinase 3): biochemical pActivity 5.96
- PIK3C3 (phosphatidylinositol 3-kinase catalytic subunit type 3): biochemical pActivity 8.15
- PIK3CA (phosphatidylinositol-4,5-bisphosphate 3-kinase catalytic subunit alpha): inhibitor; biochemical pActivity 8.4
- PIK3CB (phosphatidylinositol-4,5-bisphosphate 3-kinase catalytic subunit beta): inhibitor; biochemical pActivity 7.2
- PIK3CD (phosphatidylinositol-4,5-bisphosphate 3-kinase catalytic subunit delta): biochemical pActivity 7.42
- PIK3CG (phosphatidylinositol-4,5-bisphosphate 3-kinase catalytic subunit gamma): inhibitor; biochemical pActivity 7.42
- PIP4K2C (phosphatidylinositol-5-phosphate 4-kinase type 2 gamma): biochemical pActivity 5.32
- TP53RK (TP53 regulating kinase): biochemical pActivity 6.0
